Organism: Homo sapiens
Source: Gene Ontology annotations
Aspect: biological process
Evidence codes: IBA biological aspect of ancestor; IDA direct assay; IEA electronic annotation; ISS sequence or structural similarity

Genes annotated directly (6):
- ATG14 (autophagy related 14): involved in, IDA PMID:8999962
- BECN1 (beclin 1): involved in, IDA PMID:8999962
- PIK3C2G (phosphatidylinositol-4-phosphate 3-kinase catalytic subunit type 2 gamma): involved in, ISS; IBA
- PIK3C3 (phosphatidylinositol 3-kinase catalytic subunit type 3): involved in, IDA PMID:8999962; IBA; IEA
- PIK3R4 (phosphoinositide-3-kinase regulatory subunit 4): involved in, IDA PMID:8999962
- UVRAG (UV radiation resistance associated): involved in, IDA PMID:8999962; IBA; IEA

Genes annotated directly: involved in, IBA (6):
- PIK3CB (phosphatidylinositol-4,5-bisphosphate 3-kinase catalytic subunit beta)
- PIK3CD (phosphatidylinositol-4,5-bisphosphate 3-kinase catalytic subunit delta)
- PIK3C2B (phosphatidylinositol-4-phosphate 3-kinase catalytic subunit type 2 beta)
- PIK3CG (phosphatidylinositol-4,5-bisphosphate 3-kinase catalytic subunit gamma)
- PIK3CA (phosphatidylinositol-4,5-bisphosphate 3-kinase catalytic subunit alpha)
- PIK3C2A (phosphatidylinositol-4-phosphate 3-kinase catalytic subunit type 2 alpha)

Genes annotated directly: involved in, IEA (11):
PTPRQ, PIKFYVE, SYNJ2, INPP5E, PIK3R3, ATM, INPP4B, SYNJ1, INPP4A, FIG4, OCRL

Complexes and other annotated entities (3):
- PtdIns(3,5)P2 regulatory complex: involved in, IEA
- Phosphatidylinositol 3-kinase complex, class III, ATG14 variant: involved in, IDA PMID:8999962
- Phosphatidylinositol 3-kinase complex, class III, UVRAG variant: involved in, IDA PMID:8999962

GO term: phosphatidylinositol-3-phosphate biosynthetic process
The chemical reactions and pathways resulting in the formation of phosphatidylinositol-3-phosphate, a phosphatidylinositol monophosphate carrying the phosphate group at the 3-position.
Identifier: GO:0036092
Synonyms: phosphatidylinositol-3-phosphate anabolism; phosphatidylinositol-3-phosphate biosynthesis; phosphatidylinositol-3-phosphate formation; phosphatidylinositol-3-phosphate synthesis; PI(3)P biosynthesis; PtdIns3P biosynthesis
Parent terms: is a phosphatidylinositol phosphate biosynthetic process
